Organism: Saccharomyces cerevisiae S288C
Source: Alliance of Genome Resources disease annotations
Evidence codes: IEA electronic annotation

Associated genes (15):
- VPS33 (tethering complex ATP-binding subunit VPS33): implicated via orthology, IEA based on VPS33B (Hsa)
- CAR1 (arginase): marker via orthology, IEA based on Arg1 (Rno)
- ARG3 (ornithine carbamoyltransferase): marker via orthology, IEA based on Otc (Rno)
- SFA1 (bifunctional alcohol dehydrogenase/S-(hydroxymethyl)glutathione dehydrogenase): marker via orthology, IEA based on Adh5 (Rno)
- CTA1 (catalase A): implicated via orthology, IEA based on Cat (Rno)
- ZWF1 (glucose-6-phosphate dehydrogenase): marker via orthology, IEA based on G6pd (Rno)
- UTP4 (small subunit rRNA maturation protein UTP4): implicated via orthology, IEA based on UTP4 (Hsa)
- YOL075C (uncharacterized protein): marker via orthology, IEA based on Abcg5 (Rno), Abcg8 (Rno)
- GPH1 (glycogen phosphorylase): implicated via orthology, IEA based on Pygm (Rno)
- CTT1 (catalase T): implicated via orthology, IEA based on Cat (Rno)
- YCF1 (ATP-binding cassette glutathione S-conjugate transporter YCF1): implicated via orthology, IEA based on Abcc2 (Rno) | marker via orthology, IEA based on Abcc2 (Rno), Abcc3 (Rno); IEA based on ABCC2 (Hsa)
- STE6 (ATP-binding cassette a-factor transporter STE6): implicated via orthology, IEA based on ABCB4 (Hsa), Abcb11 (Rno), Abcb4 (Mmu) | marker via orthology, IEA based on Abcb11 (Rno), Abcb1b (Rno), Abcb4 (Rno)
- SHE4 (She4p): implicated via orthology, IEA based on UNC45A (Hsa)
- SNF1 (AMP-activated serine/threonine-protein kinase catalytic subunit SNF1): marker via orthology, IEA based on Prkaa1 (Rno)
- BPT1 (ATP-binding cassette bilirubin transporter BPT1): marker via orthology, IEA based on Abcc2 (Rno), Abcc3 (Rno) | implicated via orthology, IEA based on Abcc2 (Rno)

Further genes annotated to more specific terms (35):
- YPR1 (trifunctional aldehyde reductase/carbonyl reductase (NADPH)/glucose 1-dehydrogenase (NADP(+)) YPR1)
- HMX1 (Hmx1p)
- TEP1 (putative phosphatidylinositol-3,4,5-trisphosphate 3-phosphatase)
- BCK1 (mitogen-activated protein kinase kinase kinase BCK1)
- PXA1 (ATP-binding cassette long-chain fatty acid transporter PXA1)
- ALT1 (alanine transaminase ALT1)
- FOL2 (GTP cyclohydrolase I)
- GRE3 (trifunctional aldehyde reductase/xylose reductase/glucose 1-dehydrogenase (NADP(+)))
- POX1 (acyl-CoA oxidase)
- MYO4 (myosin 4)
- PDC2 (Pdc2p)
- BOR1 (Bor1p)
- ABF2 (DNA-binding protein ABF2)
- ERG24 (delta(14)-sterol reductase)
- RHO1 (Rho family GTPase RHO1)
- MYO2 (myosin 2)
- ECM38 (gamma-glutamyltransferase)
- PEP4 (proteinase A)
- AQY1 (Aqy1p)
- BCS1 (bifunctional AAA family ATPase chaperone/translocase BCS1)
- AGC1 (citrin)
- DNF1 (aminophospholipid-translocating P4-type ATPase DNF1)
- PHO8 (alkaline phosphatase PHO8)
- YJR096W (aldo-keto reductase superfamily protein)
- NSP1 (FG-nucleoporin NSP1)
- SOD2 (superoxide dismutase SOD2)
- CMK2 (calmodulin-dependent protein kinase CMK2)
- POL30 (proliferating cell nuclear antigen)
- HOS2 (histone deacetylase HOS2)
- ERG13 (hydroxymethylglutaryl-CoA synthase)
- ALT2 (alanine transaminase ALT2)
- YPK3 (putative protein kinase YPK3)
- GCY1 (glycerol 2-dehydrogenase (NADP(+)) GCY1)
- DNF2 (aminophospholipid-translocating P4-type ATPase DNF2)
- CMK1 (calmodulin-dependent protein kinase CMK1)

Disease: cholestasis
A bile duct disease that is characterized by where bile cannot flow from the liver to the duodenum.
Identifier: DOID:13580
Synonyms: bile duct obstruction; bile duct obstructions; bile occlusion; Biliary Stases; biliary stasis; cholestases
Parent terms: is a bile duct disease
Child terms with annotated genes: congenital bile acid synthesis defect (6); ARC syndrome (1); GRACILE syndrome (1); obstructive jaundice (5); biliary atresia (2); extrahepatic cholestasis (1); intrahepatic cholestasis (25)
